Cell type: Progenitor cells, Immune_plus
Species: Homo sapiens
Database: ScType database
Tissue: Immune_plus

Expressed markers (23):
- NT5E (5'-nucleotidase ecto)
- ENG (endoglin)
- ITGB1 (integrin subunit beta 1)
- ALDH1A1 (aldehyde dehydrogenase 1 family member A1)
- AVP (arginine vasopressin)
- SOX2 (SRY-box transcription factor 2)
- STRO-1
- PECAM1 (platelet and endothelial cell adhesion molecule 1)
- POU5F1 (POU class 5 homeobox 1)
- NANOG (Nanog homeobox)
- PTPRC (protein tyrosine phosphatase receptor type C)
- CD38 (CD38 molecule)
- FLT3 (fms related receptor tyrosine kinase 3)
- KIT (KIT proto-oncogene, receptor tyrosine kinase)
- CRHBP (corticotropin releasing hormone binding protein)
- Nestin
- KDR (kinase insert domain receptor)
- CD34 (CD34 molecule)
- ALCAM (activated leukocyte cell adhesion molecule)
- PROM1 (prominin 1)
- STMN1 (stathmin 1)
- CD44 (CD44 molecule (IN blood group))
- MCAM (melanoma cell adhesion molecule)
